Organism: Homo sapiens
Source: Harmonizome dataset PFOCR Pathway Figure Associations 2024
Set type: pathway
Association: protein-pathway associations extracted from figures in published literature
Measurement: association by literature curation

Genes (9):
- GRB2 (growth factor receptor bound protein 2)
- CRK (CRK proto-oncogene, adaptor protein)
- SRC (SRC proto-oncogene, non-receptor tyrosine kinase)
- CDC42 (cell division cycle 42)
- SCARA5 (scavenger receptor class A member 5)
- CDH1 (cadherin 1)
- RHO (rhodopsin)
- MMP9 (matrix metallopeptidase 9)
- CCND1 (cyclin D1)

Gene list: PMC2798676__F10
Genetic and epigenetic silencing of SCARA5 may contribute to human hepatocellular carcinoma by activating FAK signaling (Pathway Figure Optical Character Recognition, )
Study: PMC2798676
Link: https://pfocr.wikipathways.org/figures/PMC2798676__F10.html
